Organism: Schizosaccharomyces pombe
Source: PomBase single-locus phenotype annotations

Genes whose perturbation gives this phenotype (6):
- alp14 (microtubule polymerase alp14): alp14delta (deletion, microscopy) PMID:11432827
- hsk1 (Dbf4(Dfp1)-dependent protein kinase Hsk1): hsk1-89 (amino_acid_mutation, Not assayed or wild type, microscopy) PMID:11359920
- psc3 (mitotic cohesin complex non-SMC subunit Psc3): psc3delta (deletion, cell growth assay) PMID:11069892
- psm3 (cohesin subunit Psm3): psm3-K105R,K106R (amino_acid_mutation, Not assayed or wild type, microscopy) PMID:21300781
- rad21 (mitotic cohesin complex non-SMC subunit Rad21): rad21-K1 (unknown, Not assayed or wild type, microscopy) PMID:11359920; rad21-K1 (unknown, Not assayed or wild type, microscopy) PMID:21300781
- swi6 (heterochromatin (HP1) family chromodomain protein Swi6): swi6delta (deletion, microscopy) PMID:21300781

Further genes annotated to more specific terms (1):
- mis4 (adherin Mis4)

Phenotype: premature mitotic sister chromatid separation
A cellular process phenotype in which mitotic sister chromatid separation begins before anaphase.
Identifier: FYPO:0000416
Synonyms: advanced mitotic sister chromatid separation; premature chromosome separation during vegetative growth; premature mitotic chromosome separation
Parent terms: is a abnormal mitotic sister chromatid separation
Child terms with annotated genes: mitotic sister chromatid separation during interphase (1); mitotic sister chromatid separation during metaphase (1)
